GO term: tRNA wobble base modification
Species: Escherichia coli K-12
Database: Gene Ontology annotations
Description: The process in which the nucleotide at position 34 in the anticodon of a tRNA is post-transcriptionally modified. The wobble nucleoside of the tRNA sequence  (position 34) corresponds to the first position of the anticodon.
Identifier: GO:0002097
Parent terms: is a tRNA modification
Child terms with annotated genes: tRNA wobble uridine modification (18); tRNA wobble guanine modification (8); tRNA wobble adenosine to inosine editing (1); tRNA wobble cytosine modification (2)
Aspect: biological process
Evidence codes: IDA direct assay; IEA electronic annotation; IMP mutant phenotype

Genes annotated directly (3):
- mnmC (fused tRNA 5-aminomethyl-2-thiouridylate methyltransferase and tRNA 5-aminomethyl-2-thiouridylate synthase): involved in, IEA
- yfhL (putative 4Fe-4S cluster-containing protein YfhL): acts upstream of or within, IMP PMID:31358606
- gluQ (glutamyl-Q tRNA(Asp) synthetase): involved in, IDA PMID:15096594; IDA PMID:15096612; IDA PMID:15150343

Further genes annotated to more specific terms (28):
cmoA cmoB cmoM folE iscS mnmA mnmE mnmG queA queC queD queE queF queG selU tadA tgt tilS tmcA trhO trhP tusA tusB tusC tusD
tusE yfjP ykfA
